Set: abnormal urine creatinine level
Species: Mus musculus (genes given as human orthologs)
Database: Harmonizome dataset MPO Gene-Phenotype Associations
Description: any change in the amount of creatinine in the urine (Mammalian Phenotype Ontology, MP_0011469)
Link: http://www.informatics.jax.org/searches/Phat.cgi?id=MP:0011469
Set type: phenotype
Association: gene-phenotype associations from phenotyping studies of knockout mice
Measurement: association by various assays depending on phenotype

Genes (18):
AKR1B1, ADCY6, NFE2L2, SCTR, CLCN5, SLC16A10, HRAS, UMOD, SLC14A1, SLC12A1, HSD11B2, SLC5A2, AGTR1, GATM, UPK2, CYBB, PPP3CA, BCAT2
